Organism: Drosophila melanogaster
Source: Alliance of Genome Resources disease annotations
Evidence codes: IEA electronic annotation

Associated genes (1):
- cin (cinnamon): implicated via orthology, IEA based on GPHN (Hsa)

Disease: molybdenum cofactor deficiency type C
A molybdenum cofactor deficiency that has material basis in homozygous mutation in the GPHN gene on chromosome 14q23.
Identifier: DOID:0111166
Synonyms: combined deficiency of sulfite oxidase, xanthine dehydrogenase and aldehyde oxidase type C; MOCODC; MOCOD type C; molybdenum cofactor deficiency complementation group C; sulfite oxidase deficiency due to molybdenum cofactor deficiency type C
Parent terms: is a molybdenum cofactor deficiency
